GO term: RNA polymerase II C-terminal domain binding
Species: Saccharomyces cerevisiae S288C
Database: Gene Ontology annotations
Description: Binding to the C-terminal domain (CTD) of the largest subunit of RNA polymerase II. The CTD is comprised of repeats of a heptapeptide with the consensus sequence YSPTSPS. The number of repeats varies with the species and a minimum number of repeats is required for RNAP II function.
Identifier: GO:0099122
Synonyms: RNAP II C-terminal binding
Parent terms: is a RNA polymerase II complex binding
Child terms with annotated genes: RNA polymerase II C-terminal domain phosphoserine binding (6)
Aspect: molecular function
Evidence codes: IEA electronic annotation

Genes annotated directly (1):
- RTT103 (Rtt103p): enables, IEA

Further genes annotated to more specific terms (5):
CDC73 CTR9 LEO1 PAF1 RTF1
